thrombopoietin receptor activity
Canis lupus familiaris, Gene Ontology annotations

Combining with the glycoprotein thrombopoietin and transmitting the signal from one side of the membrane to the other to initiate a change in cell activity.

Identifier: GO:0038164
Parent terms: is a cytokine receptor activity
Aspect: molecular function
Evidence codes: IBA biological aspect of ancestor; IEA electronic annotation

Genes annotated directly (1):
- MPL (MPL proto-oncogene, thrombopoietin receptor): enables, IBA; IEA
